Genetic Translocation
Rattus norvegicus, Rat Genome Database disease ontology annotations

A type of chromosome aberration characterized by CHROMOSOME BREAKAGE and transfer of the broken-off portion to another location, often to a different chromosome.

Identifier: DOID:9007973
Synonyms: Chromosomal Translocation; Chromosomal Translocations; Genetic Translocations
Parent terms: is a Chromosome Aberrations
Evidence codes: ISO sequence orthology

Genes annotated directly (3):
- Abcb1a (ATP binding cassette subfamily B member 1A): ISO from CTD PMID:21325069
- Apoe (apolipoprotein E): ISO from CTD PMID:34670124
- Cdkn2a (cyclin-dependent kinase inhibitor 2A): ISO from CTD PMID:21325069
